Organism: Homo sapiens
Source: Enrichr library DisGeNET
Set type: genes associated with a disease
Resource: https://www.disgenet.org

Genes (15):
- BRAF (B-Raf proto-oncogene, serine/threonine kinase)
- CCND1 (cyclin D1)
- GSTP1 (glutathione S-transferase pi 1)
- IGF1R (insulin like growth factor 1 receptor)
- IGF2 (insulin like growth factor 2)
- MTUS1 (microtubule associated scaffold protein 1)
- MUC4 (mucin 4, cell surface associated)
- NFKB1 (nuclear factor kappa B subunit 1)
- RASSF1 (Ras association domain family member 1)
- RNF20 (ring finger protein 20)
- SOSTDC1 (sclerostin domain containing 1)
- TGFA (transforming growth factor alpha)
- TNF (tumor necrosis factor)
- XRCC1 (X-ray repair cross complementing 1)
- XRCC3 (X-ray repair cross complementing 3)

Gene list: premalignant lesion
